LEU3 (leucine-responsive transcriptional regulator LEU3)
Saccharomyces cerevisiae, ChIP-Atlas target genes

Method: ChIP-seq peaks within 1 kb of the transcription start site, averaged over public experiments; at most 1,000 genes are listed

Genes ranked by mean peak score (957):
YLR162W, YLR161W, YLR159W, YLR156W, RRT15, MET4, LEU4, GDH1, SPG4, ILV2, ILV5, ATG33, ISU1, OAC1, RPB8, ISU2, HER1, TDA1, HAS1, ILV3, ESS1, YBL029W, YBL029C-A, ZWF1, GID8,
GAT2, MET13, DDR2, GAT1, FRS2, SOH1, SCS3, MET6, IES5, BAP2, VTC1, ALD5, DIP5, TDA2, AAC3, PET9, AAC1, SET5, BAT1, TEC1, MDJ1, HSP12, CDC60, BEM4, YFR035C,
PHO4, QCR6, LEU1, MIT1, GCN4, YDR524C-B, SNA2, RBA50, SUT1, RAD54, RHO3, ECM30, DIF1, CAR2, RPI1, YFL068W, YER190C-B, SOL4, MGA1, CUP9, YKR075C, ECM4, YHR218W, YHL049C, YER189W,
YBL111C, YHR054C, CUP1-2, CUP1-1, AGE1, YPR202W, YFL064C, YML133C, YRF1-8, YRF1-7, YRF1-6, YRF1-5, YRF1-3, YRF1-1, PCL7, MMF1, GIC2, ORM2, DIC1, YOR032W-A, HMS1, YTM1, FSF1, YPR137C-A, YAR010C,
YRF1-2, YNL054W-A, YJR028W, YNL054W-B, POR1, YKR041W, EDS1, AFT1, NAT4, MOT3, YPR063C, ROX1, MSN2, CCS1, MCM1, ARG80, ARA2, IES6, GLY1, YGL007C-A, PMA1, IMA5, HXT8, UTH1, YLL066C,
SRP40, GTA1, GSY1, PTR2, ADR1, YLR159C-A, YLR157C-C, YLR156C-A, YLR154C-H, IZH3, GIS1, TPO1, DOT6, YDR124W, INO2, PDR16, ELA1, KTI12, YHR007C-A, SOD2, ERG11, HAP4, DRE2, CTT1, TVP18,
ABF2, FET3, MNN4, AHA1, YGR146C-A, ECL1, VMA3, YLR464W, YEL076C-A, PHM7, YGR067C, YER138W-A, TAH11, SSC1, VHR1, RGI2, NAT2, PDC6, SPT8, ERG3, YOR316C-A, COT1, TPC1, ASK10, YOR192C-B,
YDR034C-D, YDR034C-C, SDS23, OLE1, UTR5, MTC7, HYP2, DCD1, CRP1, ECM11, YML054C-A, YIL060W, SNP1, STP4, SIT4, MET17, PPX1, SLS1, RRN5, PUT1, ANP1, YMR247W-A, RKR1, BRO1, TAT1,
ALG14, RHB1, HIT1, YKL096C-B, CWP2, SDH9, YOR192C-C, KCC4, AGP1, AQR1, RPA14, HOM2, CPR1, PUT4, PDR1, ERG4, GOT1, AAT2, MLS1, DCP2, GLC7, MEP3, LOA1, MNN1, RGS2,
SPO24, MRPL15, HRI1, LEU2, IMD2, UME6, YLR154C-G, CIN1, PYK2, SKS1, RMI1, PCC1, ESL2, PYC1, ADH1, YCL021W-A, YNL190W, HOR7, RSF2, PTK1, TMA10, NMA1, TRM13, MDH2, ART5,
PDR15, MRP20, PDR12, PUS2, TPO4, MOD5, NDE1, YLL066W-B, YGR050C, FMP48, STL1, YAT1, TAR1, MRK1, MDH3, YPR203W, YFL065C, VAC17, CHA1, ALD6, YOR394C-A, RNH201, LAT1, GIP3, TFA1,
MAE1, MIG1, YLR410W-B, YLR410W-A, YGR161W-B, YFL002W-A, YCL019W, YLL067C, YDR261W-A, JEN1, SER3, SNF11, IPT1, FAA1, YOR192C-A, PCK1, YDR210W-B, YGR161W-A, YFL002W-B, YDR210W-A, TIP1, PDH1, YDR261W-B, YCL020W, YOR381W-A,
FIT2, MSS4, ACO2, ACO1, MIR1, BNA2, AQY1, PMP2, GTT3, STE20, SHU1, MRP4, UFO1, RPM2, YDR261C-C, YPL257W-A, YLR157C-A, YER137C-A, YDR365W-A, FPS1, YBL044W, ECM13, COR1, MRH4, FBP1,
YOL103W-A, YLR256W-A, SKN7, TIP20, RRT6, YPL068C, RGL1, TYE7, MSH4, RNH203, ACS2, MCM3, YML040W, YLR227W-A, YJR026W, YPR158C-C, ZEO1, SHR5, PDC1, MDY2, TIM9, PEX27, PHD1, LAF1, YOL155W-A,
NCE103, IDH1, YJL043W, MHP1, GYP6, RPL8B, RPL7A, PRE7, GTO3, FUI1, CTR3, YIL082W-A, YGR109W-B, YGR109W-A, MATALPHA2, HMRA2, HMRA1, HMLALPHA2, CAB2, YKL063C, MSN4, HXT7, HXT6, HOG1, CCW12,
YSA1, SUS1, NDL1, HAP1, FKS1, YGR038C-A, PMU1, PGM2, PGM1, SNU56, AMD2, RHO5, CRM1, MTL1, YGR027W-A, TAL1, SNQ2, TOS8, IDI1, HOS3, ERG25, RPC34, ATO2, YNL134C, SOM1,
PRB1, PCM1, FYV6, YIR016W, CPP2, UIP3, RPS3, SNA3, INO1, DAS1, PCS60, CYC3, CLN3, ACH1, YOR342C, TIM23, SPO20, SOK2, YDR261C-D, RSB1, KNS1, COX19, SMT3, SDH7, GNP1,
YDR246W-A, VHS1, TRS23, RPR2, YIR018C-A, VID24, MRS3, YPR158W-A, YPL257W-B, YOR142W-A, YMR051C, YML045W-A, YLR157C-B, YJR027W, YGR161C-C, YER159C-A, YER138C, YDR316W-A, YDR098C-A, YBR012W-A, RCF2, GIS4, PTP3, BAT2, YOR268C,
PAC1, HRK1, SFL1, VMA16, THR1, YMR050C, YER160C, COS111, TBS1, ATP1, APD1, DBF2, YER137C, YEL076C, YEL075C, YAP1, ERG6, ICS2, EAF1, BCP1, YGP1, YNL042W-B, LEU9, YAP5, MET28,
USV1, NCE102, LSM5, FTR1, HSP30, CLB6, YIH1, TAH1, YOL103W-B, YML039W, RIM8, YAP1802, MPC3, RSM10, ENA1, EHT1, YPR158C-D, SED1, SFC1, RPL43B, RPL37A, MET14, YPR148C, GTR2, ECM15,
GDI1, GAC1, YCR024C-B, PMP1, BDF1, HEM12, BAP3, UBI4, SML1, RUB1, RPS27A, NTE1, HUG1, ENT4, CMP2, YLR035C-A, PGA2, LSM7, ALF1, NUP2, YAP6, SWM1, YGR161C-D, YBR012W-B, YMR206W,
PFK2, YHR033W, NAG1, IMO32, GSC2, PEX25, CAR1, YOR142W-B, SLM4, ECM33, CYC1, ANB1, ACC1, PAN5, TPO2, CBF2, BDH2, TRM12, PUT7, YLR278C, YCK1, SPL2, ARO9, APT2, CIT2,
SED4, ATG15, YGR035W-A, YGR035C, URA2, CAX4, YHM2, CUS1, SRL1, ENV9, YPT7, YMR272W-B, SCS7, YOR292C, TPO3, TDA6, RPS10A, YOR302W, CPA1, GLN1, CBC2, SUE1, YPR137C-B, NNK1, HST2,
YFR018C, NOC4, IGD1, ASN2, ASN1, SGN1, PEP4, LAC1, CAP1, PST1, PHO89, CDC34, TEF2, TEF1, YGR038C-B, YDR098C-B, YBR085C-A, PDR5, OSH7, SSA1, ERD2, EFB1, YJL028W, YJL027C, VPS53,
RNR2, PRC1, LCB1, YFL067W, YCL042W, SDH6, RPS26B, PDI1, HXK1, GLK1, COM2, ARO10, FET4, YAH1, RPL36B, ERG26, EFM5, RAD16, CYC8, YNL284C-B, YNL284C-A, YRF1-4, PRM4, YMR1, YKL183C-A,
LOT5, FAS1, CPS1, CPA2, RNR4, PCL5, HSP42, GAG1, YLR406C-A, RPL31B, SYC1, MAL33, YJR146W, RPS4A, MTR2, HMS2, FAT3, YGR161W-C, RTS3, YHR214W, YHR213W-B, YHR213W-A, YAR066W, YAR064W, HXK2,
PLB3, HTZ1, TAT2, STR3, MND1, DIS3, YCH1, PCT1, ADE3, TOG1, PUG1, YLR462W, RPL15B, RPN4, SIS1, LST8, LOC1, CRH1, YDL012C, YDL009C, GRX6, MAM3, GPD2, GPD1, YHL050C,
ERG5, BTN2, AMN1, EXG1, NPR2, CAN1, ICY1, CMC4, YMR265C, DMO1, RSN1, JHD2, ATP2, YLR227W-B, MRX19, LYS20, YPR159C-A, PHS1, GPH1, YHR214C-C, YHR214C-B, CWP1, RIM4, RPS25B, NAB3,
GUP2, COA2, YJL077W-B, YJL077W-A, PRY3, PIL1, OYE3, NET1, ICS3, HIS4, HHT2, HHF2, DAP1, YEH1, PUF3, YER158C, BUR6, RTA1, RPS0A, REC8, HAA1, POG1, PRY1, XBP1, SGA1,
ARG3, YFL066C, VHR2, ATP14, PMA2, EGD1, CIS3, MPF1, YGL204C, YPR158W-B, YML018C, PSP2, ALD4, RIT1, RAS2, MID2, YBR053C, PRX1, KIP1, YML100W-A, TSL1, MSB2, CUE4, ATG19, SUR1,
PRM8, LCL1, ERV14, YPT1, YCL001W-B, RUP1, ACT1, TKL2, IDP2, IDH2, RIM15, HAC1, TRZ1, SPI1, SFK1, PEA2, MTD1, ISD11, GCD6, ASK1, YLR152C, CIN5, YDJ1, URA1, MTQ1,
CIT1, YNR014W, PHO91, VIR1, SOD1, PNC1, ADO1, FLC2, ACS1, PCL1, YPR196W, TKL1, YLL053C, AQY2, YGR122W, YGR121W-A, PCL2, MEP1, ZPR1, YGR210C, YOR1, WHI5, TGL5, PXR1, NCA3,
LPX1, EPL1, BUD27, ASF1, MCM7, SWI1, PHO84, IRC15, GTR1, YPC1, YBR182C-A, SMP1, HXT2, CSR2, APL4, TIF34, NUM1, KGD2, RRP6, EFT2, EFT1, ATO3, YDR365W-B, WSC4, RPS16A,
RPL13B, OCA5, BBC1, YHR219W, YHL015W-A, RPS20, KRE6, FAR3, DUR3, RPL23A, MUP1, GRX3, CPP3, YDR034C-A, HXT5, ARO3, MDV1, SUT2, NUP192, WTM1, KNH1, STF1, RPS16B, RPP1B, RPL13A,
ISF1, ENO2, ENO1, DIM1, SNF6, CIT3, UGP1, SCM3, RGT2, AIM26, VMA6, RPL6B, RPL2B, MIG2, UBC8, UBC6, UBC5, UBC4, TDA3, RPL27A, CDC42, CDC19, QCR8, PKH1, IZH1,
YLR297W, SRX1, MDH1, CYT2, YGR117C, YGL039W, SRC1, RPS23A, AMD1, URA10, INO4, TLD1, RPL26A, RPS7A, RKI1, PSR1, MBF1, DRS1, COX17, BUD7, YBL112C, STI1, BUB3, VOA1, RPL19A,
MLH2, UBC12, UBC11, SPT7, SKN1, TIF4631, RPL32, ROX3, IXR1, HSP78, YJR029W, YIL046W-A, YGR027W-B, YEF3, SYG1, SNC2, PDR10, MET30, FZF1, THI21, VPS73, RPL28, RIM101, PGK1, CDC26,
ADP1, KEX1, ARO8, YEL073C, THI6, TDA9, LEA1, CLB5, ATP18, YML045W, YDR316W-B, YGL006W-A, FES1, YRO2, RAS1, CRC1, SCM4, ECM3, CYR1, CTK2, YAR1, TIM10, HSP82, YOL019W-A, TOS7,
ADH3, YNL194C, YNL193W, YER053C-A, PIC2, YAR009C, UGA4
